# DNA binding

Organism: Arabidopsis thaliana
Source: Gene Ontology annotations
Aspect: molecular function
Further genes annotated only to more specific terms: 927
Evidence codes: EXP inferred from experiment; IBA biological aspect of ancestor; IDA direct assay; IEA electronic annotation; IMP mutant phenotype; IPI physical interaction; ISS sequence or structural similarity; TAS traceable author statement

Any molecular function by which a gene product interacts selectively and non-covalently with DNA (deoxyribonucleic acid).

Genes annotated directly (283):
- 3xHMG-box2: enables, IDA PMID:21781122; IEA; IBA
- ABF1 (abscisic acid responsive element-binding factor 1): enables, IDA PMID:10636868
- ABF3: enables, IDA PMID:10636868
- ABI3: enables, IDA PMID:14767767; IEA
- ABI4: enables, IDA PMID:19482916; IEA
- ABI5: enables, IDA PMID:11489176
- ADAP: enables, TAS PMID:9192694; IEA
- AG: enables, IDA PMID:15634696; IDA PMID:29298836; IDA PMID:8774892; IEA
- AGL15: enables, IDA PMID:12743119; IDA PMID:19269998; IPI with LEC2 PMID:19767455; IPI with ABI3 PMID:19767455; 3 more
- AHBP-1B: enables, IDA PMID:8628224
- AHL1: enables, IDA PMID:15604740
- AIL5: enables, TAS PMID:9192694; IEA
- AIL6: enables, TAS PMID:9192694; IEA
- AIL7: enables, TAS PMID:9192694; IEA
- AL5: enables, IDA PMID:25619813
- ANT: enables, IDA PMID:11058102; TAS PMID:9192694; IEA
- AP1: enables, IDA PMID:17428825; IEA
- ARF1: enables, IDA PMID:10476078; IEA
- ARF19: enables, IDA PMID:17259263; IEA
- AS1: enables, IPI with AS2 PMID:18203921
- ASL5: enables, TAS PMID:12040093
- AT-HSFA7B: enables, IDA PMID:37919897; IEA
- AT1G07660: enables, IEA; ISS PMID:9247544
- AT1G07820: enables, IEA; ISS PMID:9247544
- AT1G22190: enables, TAS PMID:9192694; IEA
- AT1G36060 (Integrase-type DNA-binding superfamily protein): enables, TAS PMID:9192694; IEA
- AT1G63490: enables, IPI with OST1 PMID:31038749
- AT1G76110: enables, IDA PMID:19053246; IEA; IBA
- AT2G28080: enables, IPI with ETT PMID:35972411
- AT2G33550: enables, IDA PMID:25770109
- AT2G34450: enables, IBA; IEA
- AT2G38300: enables, IPI with AT5G61590 PMID:36110041; IEA
- AT2G40260: enables, IPI with AT5G61590 PMID:36110041; IEA
- AT2G42300: enables, IDA PMID:33951433
- AT2G47210: enables, IDA PMID:29604400
- AT2G47310: enables, IPI with FLC PMID:33203912
- AT2G47890: enables, IPI with HY5 PMID:33367254
- AT3G03940: enables, IDA PMID:29255112
- AT3G05700: enables, IDA PMID:25218132
- AT3G45930: enables, IEA; ISS PMID:9247544
- AT3G46320: enables, IEA; ISS PMID:9247544
- AT3G51690: enables, IDA PMID:40106934
- AT3G51700: enables, IDA PMID:40106934
- AT3G52170: enables, ISS PMID:16167891
- AT3G53730: enables, IEA; ISS PMID:9247544
- AT3G57800: enables, IDA PMID:33951433
- AT4G18450: enables, TAS PMID:10715325; IEA
- AT4G26170: enables, IDA PMID:22226340; IEA; IBA
- AT4G30825: enables, IDA PMID:31031784
- AT4G31270: enables, IDA PMID:27470001; IDA PMID:27934869
- AT4G39780: enables, TAS PMID:9192694; IEA
- AT5G14730: enables, IPI with PR5, PR1, BGL2 PMID:39166483
- AT5G46030: enables, IDA PMID:36627730
- AT5G49700: enables, IPI with COW1 PMID:37577137
- AT5G58900: enables, IPI with GASA4 PMID:38687890; IEA
- AT5G59690: enables, IEA; ISS PMID:9247544
- AT5G59970: enables, IEA; ISS PMID:9247544
- AT5G65130: enables, TAS PMID:9192694; IEA
- ATAUX2-11: enables, ISS PMID:8278386
- ATCTH: enables, IDA PMID:19897605
- ATE2F2: enables, IDA PMID:11786543; IEA
- ATH1: enables, IEA; ISS PMID:7696878
- ATML1: enables, IEA; ISS PMID:8989876
- ATSPO11-1: enables, IDA PMID:20423461; IEA; IBA
- ATWHY2: enables, IEA; ISS PMID:15967440
- BARD1: enables, IDA PMID:18591352
- BBM: enables, TAS PMID:9192694; IEA
- BEE1 (BR enhanced expression 1): enables, IDA PMID:23763263
- BEE2: enables, IDA PMID:23763263
- BES1: enables, IDA PMID:20231470; IDA PMID:24981610
- BIM1: enables, IDA PMID:23763263
- BLH1 (BEL1-like homeodomain 1): enables, IDA PMID:15710607; IEA
- BPC1: enables, IDA PMID:14731261; IDA PMID:15722463; IEA
- BPC2: enables, IDA PMID:14731261; IEA
- BPC3: enables, IDA PMID:14731261; IEA
- BPC4: enables, IDA PMID:14731261; IEA
- BPC5: enables, IDA PMID:14731261; IEA
- BPC6 (basic pentacysteine 6): enables, IDA PMID:14731261; IEA
- BPC7: enables, IDA PMID:14731261; IEA
- BRM (transcription regulatory protein SNF2): enables, IDA PMID:18508955; IBA
- bZIP19 (Basic-leucine zipper (bZIP) transcription factor family protein): enables, IDA PMID:20479230; IEA
- bZIP23: enables, IDA PMID:20479230; IEA
- BZIP34: enables, IDA PMID:17719007; IBA; IEA
- BZIP61: enables, IDA PMID:17719007; IBA; IEA
- BZR1 (Brassinosteroid signaling positive regulator (BZR1) family protein): enables, IDA PMID:15681342
- CBF1: enables, IDA PMID:9023378; IEA
- CCA1: enables, IDA PMID:18344319; IEA
- CDF1: enables, IDA PMID:16002617; IEA; IBA
- CIB1: enables, IDA PMID:18988809
- CO: enables, IPI with FT PMID:33693873
- CPL1: enables, IPI with FLC PMID:39293741
- CRB: enables, IDA PMID:25161659
- CRD1 (dicarboxylate diiron protein, putative (Crd1)): enables, TAS PMID:11958125
- CRT1: enables, IDA PMID:23250427
- CRY3: enables, IDA PMID:12834405; IBA
- DAYSLEEPER: enables, IPI with KU70 PMID:16015335; IEA
- DCL1: enables, EXP PMID:26101256; IDA PMID:26101256; IEA
- DEL1: enables, IDA PMID:11867638; IEA
- DEL2: enables, IDA PMID:11786543; IDA PMID:11867638; IEA
- DEL3: enables, IDA PMID:11867638; IEA
- DOF4.7: enables, IDA PMID:20466844; IEA
- E2F1: enables, IDA PMID:11669580; IDA PMID:11786543; IEA
- E2F3: enables, IDA PMID:11669580; IDA PMID:11786543; IDA PMID:11862494; IEA
- EBP (ethylene-responsive element binding protein): enables, IDA PMID:9159183; TAS PMID:9192694; IEA
- EEL: enables, IDA PMID:12084834
- EIL3: enables, IDA PMID:15811366
- EIN3: enables, IDA PMID:26352699; IPI with AT1G09870 PMID:39201658
- EMF2 (VEFS-Box of polycomb protein): enables, ISS PMID:11701882
- ERF-1 (ethylene responsive element binding factor 1): enables, TAS PMID:10715325; IEA
- ERF1: enables, TAS PMID:10715325; IDA PMID:9851977; IEA
- ERF10: enables, TAS PMID:11487705; IEA
- ERF11 (ERF domain protein 11): enables, TAS PMID:11487705; IEA
- ERF12: enables, TAS PMID:11487705; IEA
- ERF13: enables, IDA PMID:17873090; IEA
- ERF15: enables, TAS PMID:10715325; IEA
- ERF2: enables, TAS PMID:10715325; IEA
- ERF3: enables, TAS PMID:10715325; IEA
- ERF4: enables, TAS PMID:10715325; IEA
- ERF5: enables, TAS PMID:10715325; IEA
- ERF7: enables, TAS PMID:11487705; IEA
- ERF8: enables, TAS PMID:11487705; IEA
- ERF9: enables, TAS PMID:11487705; IEA
- ETT: enables, IDA PMID:35972411; IEA; ISS PMID:9409666
- FDM1: enables, IDA PMID:22757778
- FUS3: enables, IDA PMID:14767767; IEA
- GBF2: enables, IDA PMID:1373374
- GBF4: enables, IDA PMID:8146148
- GI: enables, IDA PMID:40157149
- GIK: enables, IDA PMID:19956801
- GL3: enables, IPI with RBR1 PMID:19247443; IPI with SCL8 PMID:19247443
- GTL1: enables, IDA PMID:21169508; IDA PMID:41167160; ISS PMID:9501260
- GUN1: enables, IDA PMID:17395793
- HAC1 (histone acetyltransferase of the CBP family 1): enables, IDA PMID:40591739
- HAG1 (histone acetyltransferase of the GNAT family 1): enables, IDA PMID:17085686
- HAT2: enables, IEA; ISS PMID:12492842
- HAT3.1 (Homeodomain-like protein with RING/FYVE/PHD-type zinc finger domain-containing protein): enables, IDA PMID:8106082; IEA; IBA
- HB-3: enables, IEA; ISS PMID:1349836
- HB21 (homeobox protein 21): enables, IEA; ISS PMID:11289511
- HB22: enables, IEA; ISS PMID:11289511
- HB23: enables, ISS PMID:11289511
- HB24: enables, ISS PMID:16428600
- HB26: enables, ISS PMID:16428600
- HB27: enables, ISS PMID:16428600
- HB28: enables, IEA; ISS PMID:16428600
- HB30: enables, ISS PMID:16428600
- HB32: enables, ISS PMID:16428600
- HB34: enables, ISS PMID:16428600
- HB53: enables, IEA; ISS PMID:15567172
- HB6: enables, IDA PMID:12065416; IEA
- HIS4: enables, IEA; ISS PMID:9247544
- HMGA (high mobility group A): enables, IDA PMID:17114349; IEA
- HMGB1: enables, IDA PMID:27503561; IDA PMID:9461286; IBA; IEA; 1 more
- HMGB2: enables, IDA PMID:9461286; IBA; IEA; ISS PMID:9461286
- HMGB3: enables, IDA PMID:9461286; IBA; IEA; ISS PMID:9461286
- HMGB4 (high mobility group B4): enables, IDA PMID:9461286; IBA; IEA; ISS PMID:9461286
- HMGB5: enables, IDA PMID:9461286; IBA; IEA; ISS PMID:9461286
- HMGB6: enables, IDA PMID:14756567; IBA
- HSF1: enables, IDA PMID:7948881
- HSF3: enables, IDA PMID:9645433
- HSFA2 (heat shock transcription factor A2): enables, IPI with AT4G29920, AT5G57130 PMID:39102897
- HSFA3: enables, IDA PMID:17999647
- HY5: enables, IDA PMID:17319847; IDA PMID:9596629
- ICE1: enables, IDA PMID:12672693; TAS PMID:16214899
- JKD: enables, IDA PMID:28211915
- KNU: enables, IDA PMID:29298836
- LEC2: enables, IDA PMID:16492731; IEA
- LOL1: enables, ISS PMID:12732715
- LOS2: enables, IDA PMID:12032082
- MEKK1: enables, IDA PMID:17587183
- MFP1: enables, IDA PMID:12930969
- MIF1: enables, IDA PMID:21059647; ISS PMID:16412086
- MIF2: enables, ISS PMID:16412086
- MMD1: enables, IPI with MS5 PMID:26348709
- MSH1 (MUTL protein homolog 1): enables, IDA PMID:26584715
- MYB0: enables, IDA PMID:18434419; IEA
- MYB1: enables, TAS PMID:1623193
- MYB115: enables, IDA PMID:27681170
- MYB2: enables, IDA PMID:8312738; IEA
- MYB27: enables, IDA PMID:38168608
- MYB4: enables, IDA PMID:17993626; IPI with AT3G10890 PMID:34181654
- MYB5: enables, IPI with AT1G56100 PMID:37354456; TAS PMID:8635574
- MYB50: enables, IPI with AT3G17130 PMID:38134185; IEA
- MYB54: enables, ISS PMID:9839469
- MYB6: enables, TAS PMID:8580966
- MYB66 (myb domain protein 66): enables, IPI with CPC PMID:16207757; IEA
- MYB98: enables, TAS PMID:10743663
- MYC2: enables, IDA PMID:28514654; IDA PMID:9368419
- NAC083: enables, IDA PMID:41134628; IEA
- NAC102 (NAC domain containing protein 102): enables, IPI with AT1G19390 PMID:37565550; IEA
- NIG1: enables, IDA PMID:16962584
- NIH (nuclear DEIH-boxhelicase): enables, IDA PMID:10471743
- NPH4: enables, IDA PMID:17259263; IEA
- NRPB1: enables, IEA; ISS PMID:2103447
- OBF5: enables, IDA PMID:8252072
- OBP1: enables, IDA PMID:8718629; IEA
- OBP3: enables, IDA PMID:10758484; IEA
- ORA59: enables, TAS PMID:10715325; IEA
- PC-MYB1: enables, TAS PMID:10482656
- pde191: enables, IDA PMID:26152711
- PDF2: enables, IDA PMID:12505995; IPI with LIP1 PMID:24989044; IEA
- PFT1: enables, IDA PMID:22447446
- PHB: enables, IEA; ISS PMID:11395776
- PHV: enables, IEA; ISS PMID:11395776
- PI: enables, IDA PMID:16640596; IEA
- PIF3: enables, IDA PMID:17319847
- PIF4: enables, IDA PMID:12006496; IPI with AT2G37030, AT5G51780 PMID:38958765
- PIL5: enables, IDA PMID:17449805
- PMH1: enables, IDA PMID:18725370
- PRIN2: enables, IDA PMID:25161659; IBA
- PRR5: enables, IPI with LHY PMID:20233950; IPI with CCA1 PMID:20233950; IDA PMID:32165445
- PRR7: enables, IPI with LHY PMID:20233950; IPI with CCA1 PMID:20233950
- PRR9: enables, IPI with LHY PMID:20233950; IPI with CCA1 PMID:20233950
- PSI-P: enables, ISS PMID:12883043
- PTAC14: enables, IDA PMID:39302509
- PTAC3: enables, IDA PMID:39302509
- PTL: enables, IDA PMID:24889508
- RAP2.10: enables, TAS PMID:9192694; IEA
- RAP2.11: enables, TAS PMID:9192694; IEA
- RAP2.12: enables, TAS PMID:9192694; IEA
- RAP2.2: enables, IPI with AT3G23170 PMID:37301985; TAS PMID:9192694; IEA
- RAP2.4: enables, IDA PMID:20031913; TAS PMID:9192694; IEA
- RAP2.6: enables, TAS PMID:9192694; IEA
- RAP2.7: enables, TAS PMID:9192694; IEA
- RAV1: enables, IDA PMID:15548737; IDA PMID:9862967; IEA
- RAV2: enables, TAS PMID:9862967; IEA
- RBR1 (retinoblastoma-related 1): enables, IDA PMID:21693514
- RHL1: enables, IDA PMID:16339310; IEA; IBA
- RR12: enables, IDA PMID:40896964; IEA
- RRS1: enables, IDA PMID:16146526
- RSL4: enables, IPI with AT1G62420 PMID:35312071
- RTV1: enables, IDA PMID:22232549; IEA
- RVE1: enables, IDA PMID:19805390; IEA
- SE: enables, ISS PMID:11402159
- SEP3: enables, IDA PMID:19033361; IEA
- SEP4: enables, TAS PMID:7632923; IEA
- SEU (SEUSS transcriptional co-regulator): enables, IDA PMID:16854969
- SHP1: enables, IEA; ISS PMID:10783890
- SMZ: enables, TAS PMID:7756828; IEA
- SNZ: enables, TAS PMID:7756828; IEA
- SOG1: enables, IDA PMID:36727295; IEA
- SPL14: enables, IDA PMID:15703061; IEA
- SPL3: enables, IDA PMID:22427344; IDA PMID:9301089; IEA
- SPL7: enables, IPI with MIR398b, MIR398c PMID:19122104; IEA
- SPL8: enables, IEA; ISS PMID:12671094
- STK: enables, IDA PMID:27624758; IEA
- STO: enables, ISS PMID:8662738
- STY1: enables, IDA PMID:20154152; IBA
- SUF4: enables, IDA PMID:17138694; IEA; IBA
- SUP: enables, TAS PMID:11943180; IDA PMID:12433998
- TAF15b: enables, IPI with FLC PMID:39293741
- TBP1: enables, IDA PMID:10798613; IDA PMID:11513850; IEA
- TBP2: enables, IDA PMID:17340043; IEA
- TCP1: enables, ISS PMID:10363373
- TCP20: enables, IPI with AT1G06233 PMID:27708161
- TCP24: enables, IPI with AT1G06233 PMID:27708161
- TCP4 (TCP family transcription factor 4): enables, IDA PMID:20363772; IPI with MIR319c PMID:37769020
- TFL2: enables, IDA PMID:16972870
- TGA1 (bZIP transcription factor family protein): enables, TAS PMID:1446171
- TGA3: enables, IDA PMID:8003690
- TGA4 (TGACG motif-binding factor 4): enables, TAS PMID:8252072
- TIP: enables, IDA PMID:15629774; IEA
- TOC1: enables, IDA PMID:22315425; IDA PMID:32165445
- TOE3: enables, TAS PMID:7756828; IEA
- TRP1: enables, EXP PMID:16337232
- TTG1 (Transducin/WD40 repeat-like superfamily protein): enables, IDA PMID:18434419
- VRN1: enables, IDA PMID:12114624; IDA PMID:23255593; IEA
- WHY1: enables, IDA PMID:21911368; IEA; ISS PMID:15967440
- WHY3: enables, IDA PMID:21911368; IEA; ISS PMID:15967440
- WRI1: enables, IDA PMID:19719479; IEA
- WRKY2: enables, IPI with LBD10 PMID:39240364
- WRKY34: enables, IPI with LBD10 PMID:39240364
- WRKY4: enables, ISS PMID:15705956
- WRKY42: enables, IDA PMID:33689931
- WRKY48: enables, IDA PMID:19825553
- WRKY53: enables, IDA PMID:15604721; IPI with CRK5 PMID:36428987
- ZAP1: enables, IMP PMID:17264121
- ZF1: enables, ISS PMID:10806347
- ZF2 (zinc-finger protein 2): enables, ISS PMID:10806347
- ZF3: enables, ISS PMID:10806347
- ZFHD1: enables, IDA PMID:17233795; ISS PMID:16428600
- ZFN1: enables, TAS PMID:15677315
- ZFN2: enables, TAS PMID:15677315
- ZFN3: enables, TAS PMID:15677315

Genes annotated directly: enables, IEA (1001):
ABR1, ABS2, AGL102, AGL103, AGL104, AGL105, AGL12, AGL13, AGL14, AGL16, AGL17, AGL18, AGL19, AGL20, AGL21, AGL23, AGL24, AGL28, AGL29, AGL30, AGL31, AGL33, AGL34, AGL36, AGL38,
AGL39, AGL42, AGL43, AGL44, AGL46, AGL48, AGL49, AGL50, AGL51, AGL52, AGL53, AGL54, AGL55, AGL56, AGL57, AGL58, AGL59, AGL6, AGL61, AGL62, AGL64, AGL65, AGL66, AGL67, AGL71,
AGL72, AGL75, AGL76, AGL77, AGL78, AGL79, AGL8, AGL80, AGL81, AGL82, AGL83, AGL85, AGL86, AGL87, AGL89, AGL90, AGL91, AGL92, AGL93, AGL94, AGL95, AGL96, AGL97, AGL98, AGL99,
ANAC026, ANAC087, ANL2, AP2, AP3, APL, APRR2, APRR4, APRR6, ARF10, ARF11, ARF12, ARF13, ARF14, ARF15, ARF16, ARF17, ARF18, ARF2, ARF20, ARF21, ARF22, ARF23, ARF4, ARF6,
ARF8, ARF9, ARP, ARR11, ASG4, AT1G01250, AT1G01880, AT1G02210, AT1G05615, AT1G05920, AT1G05930, AT1G06760, AT1G08985, AT1G09060, AT1G09200, AT1G09710, AT1G10455, AT1G12440, AT1G12630, AT1G12890, AT1G13370, AT1G14460, AT1G14600, AT1G16640, AT1G17310,
AT1G17450, AT1G17520, AT1G18090, AT1G18560, AT1G18960, AT1G19000, AT1G19040, AT1G19210, AT1G19485, AT1G20600, AT1G20720, AT1G20750, AT1G21340, AT1G22810, AT1G24290, AT1G25550, AT1G26550, AT1G26680, AT1G28160, AT1G28310, AT1G29630, AT1G29850, AT1G32030, AT1G33070, AT1G33760,
AT1G34380, AT1G35890, AT1G36095, AT1G43171, AT1G44830, AT1G47655, AT1G48150, AT1G48610, AT1G49010, AT1G49250, AT1G49475, AT1G49560, AT1G50220, AT1G50680, AT1G51120, AT1G51200, AT1G51970, AT1G53250, AT1G53690, AT1G53800, AT1G54230, AT1G54240, AT1G54260, AT1G58110, AT1G58220,
AT1G58766, AT1G59077, AT1G59453, AT1G59460, AT1G59470, AT1G60240, AT1G60300, AT1G60340, AT1G60380, AT1G61410, AT1G61700, AT1G63040, AT1G63470, AT1G63480, AT1G64380, AT1G64620, AT1G64800, AT1G67310, AT1G68670, AT1G69170, AT1G69580, AT1G70000, AT1G71450, AT1G71520, AT1G72350,
AT1G72570, AT1G72740, AT1G74840, AT1G75490, AT1G75600, AT1G76580, AT1G77200, AT1G77640, AT1G78635, AT1G78640, AT1G79740, AT1G79890, AT1G79950, AT1G80580, AT2G01060, AT2G02060, AT2G03270, AT2G03390, AT2G03500, AT2G04395, AT2G06020, AT2G13720, AT2G13960, AT2G13985, AT2G16210,
AT2G18810, AT2G19380, AT2G20350, AT2G20400, AT2G21920, AT2G22200, AT2G24645, AT2G24650, AT2G24670, AT2G24680, AT2G24681, AT2G24690, AT2G24696, AT2G24700, AT2G27410, AT2G27580, AT2G28510, AT2G28810, AT2G30620, AT2G31420, AT2G31460, AT2G31720, AT2G31862, AT2G32000, AT2G32645,
AT2G32905, AT2G33620, AT2G33710, AT2G33720, AT2G35310, AT2G36320, AT2G37120, AT2G38090, AT2G40350, AT2G41710, AT2G42660, AT2G44940, AT2G45850, AT2G46040, AT3G04410, AT3G04450, AT3G05860, AT3G06160, AT3G06220, AT3G09735, AT3G10113, AT3G10580, AT3G10590, AT3G10595, AT3G10760,
AT3G11280, AT3G11580, AT3G12040, AT3G12730, AT3G12910, AT3G12977, AT3G13040, AT3G13940, AT3G14890, AT3G16280, AT3G16350, AT3G16680, AT3G16940, AT3G17450, AT3G18580, AT3G18960, AT3G19070, AT3G19184, AT3G22220, AT3G24120, AT3G24850, AT3G25182, AT3G25790, AT3G27360, AT3G28853,
AT3G32090, AT3G32920, AT3G43240, AT3G46565, AT3G46770, AT3G48710, AT3G48770, AT3G49000, AT3G49610, AT3G51120, AT3G52050, AT3G52250, AT3G52440, AT3G52630, AT3G52800, AT3G53310, AT3G53370, AT3G56520, AT3G57600, AT3G57980, AT3G60490, AT3G61310, AT4G00940, AT4G01280, AT4G01580,
AT4G02870, AT4G03090, AT4G03160, AT4G03170, AT4G03250, AT4G04555, AT4G04580, AT4G04605, AT4G05630, AT4G06598, AT4G09450, AT4G11400, AT4G12617, AT4G12750, AT4G13040, AT4G13620, AT4G14225, AT4G15020, AT4G16150, AT4G16750, AT4G17950, AT4G18590, AT4G18820, AT4G19130, AT4G20330,
AT4G21010, AT4G22820, AT4G24060, AT4G24790, AT4G25180, AT4G26630, AT4G26701, AT4G28140, AT4G28775, AT4G31060, AT4G31210, AT4G31615, AT4G31620, AT4G31630, AT4G31640, AT4G31650, AT4G31660, AT4G31680, AT4G31685, AT4G31690, AT4G32700, AT4G32800, AT4G33280, AT4G34400, AT4G36590,
AT4G37180, AT4G37435, AT4G40030, AT4G40040, AT5G01200, AT5G02460, AT5G04395, AT5G04760, AT5G04840, AT5G05090, AT5G05330, AT5G05790, AT5G06800, AT5G07160, AT5G07310, AT5G07580, AT5G08430, AT5G08520, AT5G08780, AT5G09210, AT5G09240, AT5G09380, AT5G09780, AT5G10390, AT5G10400,
AT5G10980, AT5G12400, AT5G12910, AT5G15700, AT5G16100, AT5G18037, AT5G18090, AT5G18450, AT5G21960, AT5G23480, AT5G23650, AT5G24050, AT5G25470, AT5G25475, AT5G26630, AT5G26680, AT5G26805, AT5G26865, AT5G27810, AT5G27944, AT5G32460, AT5G35780, AT5G36670, AT5G38490, AT5G38500,
AT5G38620, AT5G39770, AT5G42700, AT5G43410, AT5G45580, AT5G45720, AT5G46010, AT5G46640, AT5G47390, AT5G49420, AT5G50340, AT5G50940, AT5G51190, AT5G52020, AT5G52660, AT5G53960, AT5G54067, AT5G55660, AT5G55690, AT5G56840, AT5G57720, AT5G58280, AT5G58340, AT5G60130, AT5G60140,
AT5G60142, AT5G61590, AT5G61620, AT5G61890, AT5G63550, AT5G63700, AT5G63960, AT5G64220, AT5G64420, AT5G65360, AT5G65590, AT5G66940, AT5G66980, AT5G67000, AT5G67010, ATAF1, ATAF2, ATDOF4.2, ATHB-15, ATHB13, AtHB23, ATHB54, AtMg00940, AtMYB103, ATNTH1,
AtPOT1a, AtPOT1b, ATS, BEL1, BEL10, BLH11, BLH2, BLH3, BLH4, BLH5, BLH6, BLH7, BLH8, BME3, BOA, CAL, CBF2, CBF4, CEJ1, CRF1, CRF10, CRF11, CRF12, CRF2, CRF3,
CRF4, CRF5, CRF6, CRF7, CRF8, CRF9, CUC1, CUC2, CUC3, CYN, DAG1, DAG2, DDF1, ddf2, DEAR2, DEAR3, DMC1, DOF1, DOF2, DOF2.4, DOF4.3, DOF4.4, DOF4.5, DOF6, DPA4,
DPB2, DREB19, DREB1A, DREB26, DREB2A, DREB2B, DREB2C, DRNL, EDF3, EICBP.B, EMB1968, EMB2775, EME1A, EME1B, EPR1, ERF104, ERF110, ERF14, ERF38, ERF53, ERF6, ERF71, ERF73, ESE1, ESE2,
ESE3, ESR1, FEZ, FLC, FWA, GAMMA-H2AX, GATA12, GATA2, GATA3, GATA4, GATA5, GATA6, GATA7, GATA9, GL2, GLK2, GOA, GPRI1, GYRB1, GYRB2, H2AXA, HAT1, HAT14, HAT22, HAT3,
HAT9, HB-1, HB-12, HB-2, HB-7, HB-8, HB16, HB17, HB18, HB20, HB4, HB40, HB5, HB51, HB52, HCA2, HDG1, HDG10, HDG11, HDG12, HDG2, HDG3, HDG4, HDG7, HDG8,
HDG9, HIS1-3, HMG, HON4, HON5, HRD, HRS1, HSFA7A, HSI2, HSL1, HTA10, HTA11, HTA12, HTA13, HTA2, HTA4, HTA6, HTA7, HTA8, HTA9, HTR11, HTR12, IBM1, ICU2, ILP1,
INO80, KAN, KAN2, KAN3, KELP, KIWI, KNAT1, KNAT2, KNAT3, KNAT4, KNAT5, KNAT6, KNAT7, KNATM, KU70, KU80, LBA1, LCL1, LD, LEP, LFY, LHY, LIG1, LIG6, LOV1,
MAF1, MAF3, MAF4, MAF5, MBD02, MBD1, MBD10, MBD11, MBD12, MBD13, MBD3, MBD4, MBD5, MBD6, MBD7, MBD8, MBD9, MBF1A, MBF1B, MBF1C, MCM2, MCM3, MCM4, MCM5, MCM6,
MCM8, MCM9, MEE45, MGH3, MGP3, MP, MSH2, MUS81, MYB100, MYB107, MYB109, MYB110, MYB112, MYB116, MYB121, MYB19, MYB22, MYB23, MYB305, MYB31, MYB40, MYB42, MYB43, MYB45, MYB47,
MYB49, MYB4R1, MYB55, MYB67, MYB68, MYB69, MYB70, MYB79, MYB81, MYB85, MYB89, MYB9, MYB95, MYB99, MYBC1, MYBL2, MYR1, MYR2, NAC001, NAC003, NAC004, NAC005, NAC006, NAC007, NAC010,
NAC011, NAC012, NAC014, NAC015, NAC016, NAC017, NAC019, NAC020, NAC023, NAC024, NAC025, NAC027, NAC028, NAC032, NAC036, NAC038, NAC041, NAC042, NAC044, NAC045, NAC046, NAC047, NAC048, NAC049, NAC050,
NAC052, NAC053, NAC057, NAC058, NAC060, NAC061, NAC062, NAC063, NAC064, NAC065, NAC066, NAC067, NAC069, NAC070, NAC071, NAC073, NAC074, NAC075, NAC076, NAC080, NAC082, NAC084, NAC085, NAC086, NAC088,
NAC089, NAC090, NAC093, NAC094, NAC095, NAC096, NAC097, NAC099, NAC1, NAC100, NAC101, NAC103, NAC105, NAC13, NAC2, NAC3, NAC6, NAM, NAP, NERD, NF-YA1, NF-YA10, NF-YA3, NF-YA4, NF-YA5,
NF-YA6, NF-YA8, NF-YA9, NF-YC1, NF-YC2, NF-YC3, NF-YC4, NF-YC6, NF-YC9, NGA1, NGA2, NGA3, NGA4, NRPA1, NRPA2, NRPB10, NRPB11, NRPB12, NRPB2, NRPB3, NRPB5, NRPB6A, NRPB6B, NRPC1, NRPC2,
NRPD1A, NRPD1B, NRPD2A, NRPD2B, NRPE3B, NRPE5, NST1, NTH2, NTL8, NTL9, NTM1, OBP2, OBP4, OCP3, OFP1, OFP2, OFP3, OFP4, ORA47, ORC3, ORC4, ORC6, PARP1, PCL1, PCNA1,
PCNA2, PFS2, PHE1, PHL1, PHR1, PLT1, PLT2, POLA2, POLD2, POLGAMMA1, POLGAMMA2, Pol{lambda}, PRL, PRS, PUCHI, RAD4, RAD51, RAD51B, RAD51C, RAD51D, RAD52-1, RAD52-2, RAP2.1, Rap2.6L, RAP2.9,
RAP74, RAT5, RD26, RECA1, RECA2, RECA3, REM1, REM22, REV, REV3, RFC2, RFC3, RGD3, RLT2, RPA1A, RPA2, RPA32B, RPA70B, RPA70C, RPA70D, RPAC43, RPB5C, RPB5D, RPB5E, RPL,
rpoA, rpoB, rpoC1, rpoC2, RR1, RR10, RR13, RR14, RR18, RR19, RR2, RR20, RR21, RRTF1, RVE2, RVE8, SAP10, SAP5, SAP7, SCA3, SEP1, SEP2, SHH2, SHN1, SHN2,
SHN3, SHP2, SMB, SPL1, SPL10, SPL11, SPL12, SPL13A, SPL13B, SPL15, SPL2, SPL4, SPL5, SPL9, SR1, SRS2, STI, STM, SUVH1, SUVH3, SUVH6, SVP, TDR1, TEM1, TERT,
TIL1, TIL2, TINY2, TMO6, tny, TOE2, TOP1ALPHA, TOP1BETA, TOP3A, TOP6B, TOPII, TRB1, TRB2, TRB3, TRFL3, TRFL5, TRFL6, TRFL7, TRFL8, TT16, TZP, ULT1, ULT2, UNE16, UVH1,
UVH3, UVH6, VAL3, VDD, VIP5, VND1, VND7, WOX1, WOX10, WOX11, WOX12, WOX13, WOX14, WOX2, WOX4, WOX5, WOX7, WOX8, WRI4, WUS, XND1, XPB1, XPB2, XRCC2, XRCC3,
XRCC4

Genes annotated directly: enables, IBA (44):
ALY1, ALY2, ALY3, ASG3, AT2G22720, AT4G08990, AT4G14270, AT4G37860, AT5G23405, AT5G63690, ATCHR12, ATIM, CHR1, CHR23, CHR4, CHR5, CMT1, CMT2, CMT3, CRY1, CRY2, DMT2, DRS1, EER4, ERD15,
ETL1, LRP1, MEE57, MET1, PHR2, SHI, SRS3, SRS4, SRS5, SRS6, SRS7, SRS8, STY2, SYD, TAF12, TAF4, TAF4B, TTN8, UVR3

Genes annotated directly: enables, IEA; IBA (42):
AT1G20910 AT1G55650 GYRA RHL2 PRHA AT1G04880 AT1G76510 AT5G56770 AT2G19385 AT1G29160 PKR2 CDT1A AT1G69570 AT2G28720 AT3G53650 AT2G17410 CHR17 ET2 3xHMG-box1 ATLIG4 HTB9 AT2G24020 AT2G34140 AT1G08170 PKL
AT2G37470 AT5G02570 CDF3 AT4G30620 AT3G13350 AT1G26790 AT3G07930 SPO11-2 HTB4 AT3G09480 RFC1 HTB11 HTB1 CHR11 HTB2 CDT1B CDF2

Genes annotated directly: enables, ISS (7):
- AT4G24970 (Histidine kinase-, DNA gyrase B-, and HSP90-like ATPase family protein)
- AT4G36270 (ATP binding protein)
- AT5G13130 (Histidine kinase-, DNA gyrase B-, and HSP90-like ATPase family protein)
- AT5G50780 (Histidine kinase-, DNA gyrase B-, and HSP90-like ATPase family protein)
- DMS11 (Histidine kinase-, DNA gyrase B-, and HSP90-like ATPase family protein)
- SIR (sulfite reductase)
- CRH1 (Histidine kinase-, DNA gyrase B-, and HSP90-like ATPase family protein)

Shown not to apply (1):
- AT3G46870 (Pentatricopeptide repeat (PPR) superfamily protein): enables, IDA PMID:24047899

Identifier: GO:0003677
Parent terms: is a nucleic acid binding
Child terms with annotated genes: DNA secondary structure binding (42); bent DNA binding (1); damaged DNA binding (44); double-stranded DNA binding (1484); single-stranded DNA binding (84); DNA binding, bending (2); chromatin DNA binding (45); sequence-specific DNA binding (1628); G-quadruplex DNA binding (1); flap-structured DNA binding (1)
